Sphenoid wing dysplasia
Homo sapiens, Human Phenotype Ontology gene annotations

Hypoplasia or aplasia of the greater or lesser wing of the sphenoid bone, typically resulting in widening of the superior orbital fissure, elevation of the [lesser sphenoid wing, and ipsilateral orbital enlargement.

Identifier: HP:6001124
Parent terms: is a Abnormal facial skeleton morphology

Genes with this phenotype in their diseases (1):
- NF1 (neurofibromin 1): neurofibromatosis type 1 (OMIM:162200)
